microRNA set: Uncx
Species: Mus musculus
Database: miEAA, miRTarBase mature

microRNAs (8):
mmu-miR-466n-5p mmu-miR-466d-5p mmu-miR-466l-5p mmu-miR-466k mmu-miR-669n mmu-miR-466i-5p mmu-miR-592-5p mmu-miR-669b-5p
